inositol hexakisphosphate binding
Schizosaccharomyces pombe, Gene Ontology annotations

Binding to inositol hexakisphosphate.

Identifier: GO:0000822
Synonyms: InsP6 binding; IP6 binding
Parent terms: is a anion binding; is a alcohol binding
Aspect: molecular function
Evidence codes: EXP inferred from experiment; IBA biological aspect of ancestor; IDA direct assay

Genes annotated directly (4):
- gle1 (nucleoporin Gle1): enables, IBA
- naa30 (NatC N-acetyltransferase complex catalytic subunit Naa30): enables, IDA PMID:34019809
- cul1 (cullin 1): enables, EXP PMID:32047038
- csn2 (COP9/signalosome complex subunit Csn2): enables, EXP PMID:32047038
